Organism: Homo sapiens
Source: GenCC gene-disease validity submissions

Genes (1):
- SYT1 (synaptotagmin 1): moderate (autosomal dominant, Ambry Genetics); moderate (autosomal dominant, Illumina) PMID:22031440 PMID:30107533; strong (autosomal dominant, Labcorp Genetics (formerly Invitae)) PMID:25705886 PMID:25712080; strong (autosomal dominant, PanelApp Australia) PMID:30107533; 2 more

Disease: infantile hypotonia-oculomotor anomalies-hyperkinetic movements-developmental delay syndrome
Identifier: MONDO:0033864
